Gene list: Colobomatous microphthalmia ORPHA:98938
Species: Homo sapiens
Database: Enrichr library Orphanet Augmented 2021
Set type: genes associated with a disease
Resource: http://www.orphadata.org/

Genes (108):
AMOTL2, PRTG, FNDC4, TMEM132A, RBP4, DZIP1, GDF3, NES, SLC16A2, MATN3, FLRT3, YAP1, GLI2, NCKAP1, LARP6, LAMB1, MEIS3, DPYSL3, GYG2, DAB2IP, FARP1, COL4A5, FERMT2, RAI14, PTPN21,
PCDHB15, ITSN1, GJA1, TJP1, CHST3, SHH, MFAP2, CACNA2D1, MAGEL2, TSPAN6, SEZ6L2, LGR4, COL4A2, STRA6, DDAH1, TMEM47, RND3, SALL1, PLS3, GNG12, ADGRL2, CCN1, SFRP1, TEAD1, CDH2,
SCARA3, MPDZ, VSX2, LRP4, AADAT, SMARCA1, PTPRF, ROBO1, EPB41L1, ADCY6, COL4A1, MAGI1, COL5A2, MEX3A, FRAS1, ZNF423, GPC6, CAP2, OBSL1, SYDE1, PKDCC, MID1, CPE, SLIT2, CNN3,
LRIG3, CCN2, PCDHB2, NXN, PARVA, RBFOX2, ABCB6, CD276, KIRREL1, TUBB2B, FAT1, SMO, HSPA12A, TUBB3, LIFR, TENM3, SPRY4, EFNB3, ALDH7A1, BCAR1, GDF6, NR2F1, PTPRG, FIGN, NAV2,
PTPRU, PCGF2, FKBP10, MAP1B, SHROOM2, FBXL7, NUAK1, ENAH
